Compound: PD082744
Species: Homo sapiens
Database: Probes & Drugs

Targets (4):
- CYP3A4 (cytochrome P450 family 3 subfamily A member 4): biochemical pActivity 5.72
- TTK (TTK protein kinase): biochemical pActivity 8.86
- AURKB (aurora kinase B): biochemical pActivity 6.19
- INCENP (inner centromere protein): biochemical pActivity 6.19
